Organism: Mus musculus
Source: miEAA, NPInter mature

microRNAs (24):
mmu-miR-133a-3p, mmu-miR-133b-3p, mmu-miR-205-5p, mmu-miR-30a-3p, mmu-miR-30b-3p, mmu-miR-30c-2-3p, mmu-miR-30d-5p, mmu-miR-30e-3p, mmu-miR-322-3p, mmu-miR-370-3p, mmu-miR-384-3p, mmu-miR-411-3p, mmu-miR-483-3p, mmu-miR-484, mmu-miR-539-3p, mmu-miR-592-5p, mmu-miR-654-3p, mmu-miR-669a-5p, mmu-miR-669l-5p, mmu-miR-674-3p, mmu-miR-680, mmu-miR-692, mmu-miR-693-3p, mmu-miR-706

microRNA set: Rpn2
